Organism: Drosophila melanogaster
Source: Alliance of Genome Resources disease annotations
Evidence codes: IEA electronic annotation

Associated genes (1):
- Ndae1 (Na[+]-driven anion exchanger 1): implicated via orthology, IEA based on Slc4a4 (Mmu)

Disease: proximal renal tubular acidosis
A renal tubular transport disease characterized by an inability of the distal tubule to generate a sufficiently large hydrogen ion gradient between blood and tubular fluid.
Identifier: DOID:0061165
Synonyms: proximal type RTA; renal tubular acidosis II; type II renal tubular acidosis
Parent terms: is a renal tubular acidosis
Child terms with annotated genes: proximal renal tubular acidosis-ocular anomaly syndrome (1)
